Organism: Danio rerio
Source: ZFIN single-gene phenotypes, by affected structure or process
Aspect: zebrafish anatomy

Genes whose perturbation gives this phenotype (2):
- disc1 (DISC1 scaffold protein): (lacks parts or has fewer parts of type postoptic commissure) WT + MO5-disc1 ZDB-PUB-110901-1; (lacks parts or has fewer parts of type postoptic commissure) disc1<fh291/fh291> (AB) ZDB-PUB-110901-1
- st8sia2 (ST8 alpha-N-acetyl-neuraminide alpha-2,8-sialyltransferase 2): (decreased amount) WT + MO1-st8sia2 ZDB-PUB-070504-20; (split) WT + MO1-st8sia2 ZDB-PUB-070504-20

Further genes annotated to more specific terms (128):
abhd11, abhd12, adamts10, agrn, agrp, ahctf1, alcama, aldh7a1, apc, arl3l1, arl3l2, atoh7, atxn7, aus, axin1, bdnf, boc, boj, bysl, cdh11, cdh2, cdh4, cdh6, cdk5, cdk5r1b,
cdk5r2a, cep41, cln3, col4a5, copa, csnk1a1, cybb, cyfip2, disp1, dmbx1a, dpysl2b, dpysl3, efnb2a, eif2b5, elf3, esco2, ext2, extl3, fbxl4, gdf6a, gli1, gli2a, gnl3, hepacama, hnf1ba,
htr2ab, htt, irx1a, irx7, islr2, kif11, kif5aa, kiss2, klc1a, kof, lama1, lamb1a, lamc1, lepa, lepr, lhx2b, lrp2a, lrrk2, mak16, mib1, mich, mmachc, mmp14a, mob4, mycbp2,
myo5b, ncam1a, ncam1b, nfia, nox5, npc2.1, nrp1a, olfm1a, opa1, pals1a, pax2a, pcdh17, pcdh19, pes1, polr1f, pou5f3, ppp1r12a, prokr1b, ptpra, rab10, rb1, rnf170, robo1, robo2, robo3,
rrm2, rtn4a, rtn4b, sacs, sf3b4, sfpq, six6a, six6b, slbp, slc35b2, slit1a, slit2, smarca4a, smo, snf8, spaw, ssbp1, surf1, tnr, tpp1, unc119c, utp11, vcp, vwc2, wnt4,
wnt5b, wnt8b, woe

Phenotype: diencephalic white matter
CNS white matter that is part of the diencephalon.
Identifier: ZFA:0000338
Synonyms: diencephalic tract/commissure
Parent terms: is a white matter; part of diencephalon
Child terms with annotated genes: postoptic commissure (38); optic tract (13); pretecto-mammillary tract (1); caudal commissure (13); fasciculus retroflexus (2); habenular commissure (8); cranial nerve II (84); horizontal commissure (1); optic chiasm (14); dorsomedial optic tract (5); supraoptic commissure (2); ventrolateral optic tract (1); dorsoventral diencephalic tract (2); commissure of the tract of the commissure of the caudal tuberculum (2)
